Organism: Canis lupus familiaris
Source: Gene Ontology annotations
Aspect: molecular function
Evidence codes: IEA electronic annotation

Genes annotated directly: enables, IEA (9):
GRIA1, GLRA4, GLRA2, GLRA1, GRIA2, GLRA3, GABRE, GRIA3, GRIA4

Further genes annotated to more specific terms (49):
CHRNA1 CHRNA10 CHRNA2 CHRNA3 CHRNA4 CHRNA5 CHRNA6 CHRNA7 CHRNA9 CHRNB1 CHRNB2 CHRNB3 CHRNB4 CHRND CHRNE CHRNG GABRA1 GABRA2 GABRA3 GABRA4 GABRA5 GABRB1 GABRB2 GABRB3 GABRD
GABRG1 GABRG2 GABRG3 GABRP GABRQ GLRB GRID1 GRID2 GRIK2 GRIK3 GRIK5 GRIN1 GRIN2A GRIN2B GRIN2C GRIN2D GRIN3A GRIN3B HTR3A HTR3B HTR3C HTR3E LOC478649 LOC488101

GO term: transmitter-gated monoatomic ion channel activity
Enables the transmembrane transfer of an ion by a channel that opens when a specific neurotransmitter has been bound by the channel complex or one of its constituent parts.
Identifier: GO:0022824
Parent terms: is a extracellular ligand-gated monoatomic ion channel activity; is a transmitter-gated channel activity
Child terms with annotated genes: glutamate-gated receptor activity (15); serotonin-gated monoatomic cation channel activity (6); GABA-gated chloride ion channel activity (10); glycine-gated chloride ion channel activity (2); transmitter-gated monoatomic ion channel activity involved in regulation of postsynaptic membrane potential (44)
